Organism: Homo sapiens
Source: Harmonizome dataset GeneRIF Biological Term Annotations
Set type: biological term
Association: gene-biological term associations from literature-supported statements describing functions of genes
Measurement: association by literature curation

Genes (104):
- ADAM9 (ADAM metallopeptidase domain 9)
- ADRA1A (adrenoceptor alpha 1A)
- ADRA1B (adrenoceptor alpha 1B)
- AGRN (agrin)
- ALX4 (ALX homeobox 4)
- AMH (anti-Mullerian hormone)
- APOE (apolipoprotein E)
- APP (amyloid beta precursor protein)
- AQP1 (aquaporin 1 (Colton blood group))
- AQP4 (aquaporin 4)
- BCL3 (BCL3 transcription coactivator)
- BID (BH3 interacting domain death agonist)
- BMP2 (bone morphogenetic protein 2)
- BMP4 (bone morphogenetic protein 4)
- BRAF (B-Raf proto-oncogene, serine/threonine kinase)
- C9orf72 (C9orf72-SMCR8 complex subunit)
- CFH (complement factor H)
- CHIT1 (chitinase 1)
- CHM (CHM Rab escort protein)
- CLU (clusterin)
- COL17A1 (collagen type XVII alpha 1 chain)
- COL2A1 (collagen type II alpha 1 chain)
- COL6A1 (collagen type VI alpha 1 chain)
- COL8A2 (collagen type VIII alpha 2 chain)
- COMT (catechol-O-methyltransferase)
- CRYAB (crystallin alpha B)
- CRYBA1 (crystallin beta A1)
- CRYBB2 (crystallin beta B2)
- CRYGD (crystallin gamma D)
- CXCL8 (C-X-C motif chemokine ligand 8)
- CYP19A1 (cytochrome P450 family 19 subfamily A member 1)
- DCN (decorin)
- DRD2 (dopamine receptor D2)
- EDN1 (endothelin 1)
- ENPP1 (ectonucleotide pyrophosphatase/phosphodiesterase 1)
- EPYC (epiphycan)
- FA2H (fatty acid 2-hydroxylase)
- FKBP5 (FKBP prolyl isomerase 5)
- FLVCR1 (FLVCR choline and heme transporter 1)
- GHRH (growth hormone releasing hormone)
- GHRL (ghrelin and obestatin prepropeptide)
- GHSR (growth hormone secretagogue receptor)
- GJA1 (gap junction protein alpha 1)
- GJA3 (gap junction protein alpha 3)
- GLI2 (GLI family zinc finger 2)
- HESX1 (HESX homeobox 1)
- HOXA9 (homeobox A9)
- IFNG (interferon gamma)
- IHH (Indian hedgehog signaling molecule)
- IL15RA (interleukin 15 receptor subunit alpha)
- IL6 (interleukin 6)
- INHBB (inhibin subunit beta B)
- JAG1 (jagged canonical Notch ligand 1)
- KDM6A (lysine demethylase 6A)
- KERA (keratocan)
- LGALS3 (galectin 3)
- LGR5 (leucine rich repeat containing G protein-coupled receptor 5)
- LHX2 (LIM homeobox 2)
- LHX4 (LIM homeobox 4)
- LUM (lumican)
- MAPT (microtubule associated protein tau)
- MFRP (membrane frizzled-related protein)
- MIR181A1 (microRNA 181a-1)
- MKI67 (marker of proliferation Ki-67)
- MMP1 (matrix metallopeptidase 1)
- MMP14 (matrix metallopeptidase 14)
- MMP2 (matrix metallopeptidase 2)
- MMP8 (matrix metallopeptidase 8)
- MYO7A (myosin VIIA)
- MYOG (myogenin)
- NHS (NHS actin remodeling regulator)
- NPY (neuropeptide Y)
- OXTR (oxytocin receptor)
- P2RY1 (purinergic receptor P2Y1)
- PAX6 (paired box 6)
- PAX9 (paired box 9)
- PBX1 (PBX homeobox 1)
- PINK1 (PTEN induced kinase 1)
- PITX3 (paired like homeodomain 3)
- PLEKHA7 (pleckstrin homology domain containing A7)
- POLG (DNA polymerase gamma, catalytic subunit)
- PRG4 (proteoglycan 4)
- PRM1 (protamine 1)
- PRM2 (protamine 2)
- PRSS56 (serine protease 56)
- PTCH1 (patched 1)
- RDH12 (retinol dehydrogenase 12)
- SHH (sonic hedgehog signaling molecule)
- SLC6A3 (solute carrier family 6 member 3)
- SLC6A4 (solute carrier family 6 member 4)
- SOST (sclerostin)
- SPAST (spastin)
- TARDBP (TAR DNA binding protein)
- TGFB1 (transforming growth factor beta 1)
- TGFBR2 (transforming growth factor beta receptor 2)
- TLR4 (toll like receptor 4)
- TNF (tumor necrosis factor)
- TP53 (tumor protein p53)
- VDR (vitamin D receptor)
- VIP (vasoactive intestinal peptide)
- VKORC1 (vitamin K epoxide reductase complex subunit 1)
- VSX1 (visual system homeobox 1)
- WNT3A (Wnt family member 3A)
- ZEB1 (zinc finger E-box binding homeobox 1)

Set: posterior
